Disease: Muscular ventricular septum defect
Species: Homo sapiens
Database: DisGeNET, all sources
UMLS: C0685707
Class: Congenital Abnormality

Score 0.1 to 0.3 (6):
MYRF, TMEM258, GATA6, HNRNPK, ASXL2, DNAJC19

Score below 0.1, mostly text-mined (3):
NKX2-5 FGFR2 CITED2
